Phenotype: galactose absent from cell wall glycoprotein glycan
Species: Schizosaccharomyces pombe
Database: PomBase single-locus phenotype annotations
Description: A phenotype in which the glycan moiety of a glycoprotein in the cell wall does not contain galactose residues. In wild-type cells, glycoprotein glycans contain mannose and galactose residues in a 1:1.2 ratio, and the galactose residues are connected by alpha-1,2 linkages.
Identifier: FYPO:0003727
Synonyms: alpha 1,2-linked galactose residues absent from cell wall glycoprotein; galactose absent from glycoprotein glycan in cell wall
Parent terms: is a decreased level of substance in cell wall during vegetative growth; is a galactose absent from glycoprotein glycan

Genes whose perturbation gives this phenotype (1):
- gms1 (Golgi UDP-galactose transmembrane transporter Gms1): gms1delta52 (partial_amino_acid_deletion, Not assayed or wild type, Substance quantification) PMID:11378902; gms1delta73 (partial_amino_acid_deletion, Not assayed or wild type, Substance quantification) PMID:11378902; gms1-A258E (amino_acid_mutation, Not assayed or wild type, Other) PMID:11378902
